# chondrosarcoma

Organism: Caenorhabditis elegans
Source: Alliance of Genome Resources disease annotations
Evidence codes: IEA electronic annotation

A bone sarcoma that has material basis in cells derived from transformed cells that produce cartilage.

Associated genes (14):
- chil-11 (GH18 domain-containing protein): marker via orthology, IEA based on CHI3L1 (Hsa)
- chil-13 (GH18 domain-containing protein): marker via orthology, IEA based on CHI3L1 (Hsa)
- chil-15 (GH18 domain-containing protein): marker via orthology, IEA based on CHI3L1 (Hsa)
- chil-17 (GH18 domain-containing protein): marker via orthology, IEA based on CHI3L1 (Hsa)
- chil-18 (GH18 domain-containing protein): marker via orthology, IEA based on CHI3L1 (Hsa)
- chil-2 (GH18 domain-containing protein): marker via orthology, IEA based on CHI3L1 (Hsa)
- chil-23 (GH18 domain-containing protein): marker via orthology, IEA based on CHI3L1 (Hsa)
- chil-24 (GH18 domain-containing protein): marker via orthology, IEA based on CHI3L1 (Hsa)
- chil-8 (GH18 domain-containing protein): marker via orthology, IEA based on CHI3L1 (Hsa)
- cht-1 (putative endochitinase): marker via orthology, IEA based on CHI3L1 (Hsa)
- egl-15 (Myoblast growth factor receptor egl-15;receptor protein-tyrosine kinase): marker via orthology, IEA based on Fgfr3 (Rno)
- fust-1 (RNA-binding protein FUS): implicated via orthology, IEA based on TAF15 (Hsa)
- let-363 (Target of rapamycin homolog): implicated via orthology, IEA based on Mtor (Rno)
- rib-1 (Exostosin-1 homolog): marker via orthology, IEA based on EXT1 (Hsa)

Further genes annotated to more specific terms (1):
- nhr-6 (Nuclear hormone receptor family member nhr-6)

Identifier: DOID:3371
Synonyms: cartilaginous cancer; chondrosarcoma of bone; chondrosarcomas; primary chondrosarcoma of the bone
Parent terms: is a bone sarcoma
Child terms with annotated genes: extraskeletal myxoid chondrosarcoma (1)
